Organism: Homo sapiens
Source: Harmonizome dataset CTD Gene-Chemical Interactions
Set type: chemical
Association: gene-chemical associations by manual literature curation
Measurement: association by literature curation

Genes (101):
ZFP36, RAB14, TXN, CDKN2A, CACNA2D1, MYB, PTHLH, BAX, FKBP1A, TOP2A, IL4R, PDX1, CYP4F3, BAG1, NFKBIA, CYP2F1, BRCA2, CYP1A1, GJB1, CASP8, APAF1, HSPA5, UGT1A7, EPHX1, NUDT1,
CASP3, CSF2, RELA, CSF1, CCNB1, MBP, NFKBIB, GSTT1, SULT1A1, CYP1A2, PIM1, PARP1, ADA, GSTP1, MDM2, CYP2E1, RAC2, ERCC2, NFKB1, ALB, XRCC1, PCNA, TNF, CD1B, APEX1,
BAD, GUSB, PPBP, IL12A, ALOX5, CCL5, WRN, IL1A, AHR, CDKN1A, FKBP5, IFNG, BCL2, TRPA1, PTGS2, CSF1R, CASP9, TERT, HRH3, KRAS, MPO, VCAM1, CASP7, CDK1, NR3C1,
APP, CRP, CAT, CCND1, CYP2D6, OGG1, RB1, CCL2, NQO1, PF4, CASP2, GSTM1, GNRHR, DPP4, UGT1A6, MMP13, RAPGEF4, POR, CASP1, CDK2, IL2, NTF3, TP53, NAT2, DFFA,
CXCL8

Gene list: Benzene
A six-carbon aromatic annulene in which each carbon atom donates one of its two 2p electrons into a delocalised pi system. A toxic, flammable liquid byproduct of coal distillation, it is used as an industrial solvent. Benzene is a carcinogen that also damages bone marrow and the central nervous system. (Chemical Entities of Biological Interest Ontology, CHEBI_16716)
Link: http://ctdbase.org/detail.go?type=chem&acc=D001554
